Organism: Saccharomyces cerevisiae
Source: YeastEnrichr library PPI Hubs BioGRID 2018
Set type: interaction partners of the named gene

Genes (70):
BRR2, CBC2, CBP3, CCR4, CEF1, CLF1, CUS1, DHH1, DIB1, ECM2, GCN2, HSH155, HSH49, HSP82, HUB1, LEA1, LSM1, LSM2, LSM3, LSM4, LSM5, LSM6, LSM7, LSM8, LUC7,
MIG1, MSI1, MSL1, MUD1, NAM8, NHP2, NOG2, PET309, PPZ1, PRP11, PRP19, PRP21, PRP3, PRP31, PRP38, PRP39, PRP4, PRP40, PRP43, PRP6, PRP8, PRP9, PUF3, RDS3, RSE1,
SAD1, SMB1, SMD1, SMD2, SMD3, SME1, SMX2, SMX3, SNP1, SNU114, SNU13, SNU23, SNU56, SNU71, SPP381, SRP1, STO1, TAF5, VTS1, YSF3

Set: SNU66
